Gene list: Small Adrenal Glands (MP:0002768)
Species: Mus musculus
Database: Enrichr library KOMP2 Mouse Phenotypes 2022
Set type: genes associated with a phenotype
Resource: https://www.mousephenotype.org/

Genes (32):
- Dlgap1 (DLG associated protein 1)
- Brd9 (bromodomain containing 9)
- Abcb9 (ATP-binding cassette, sub-family B member 9)
- Rsad1 (radical S-adenosyl methionine domain containing 1)
- Gdap1 (ganglioside-induced differentiation-associated-protein 1)
- Ddost (dolichyl-di-phosphooligosaccharide-protein glycotransferase)
- Adnp2 (ADNP homeobox 2)
- Mllt6 (myeloid/lymphoid or mixed-lineage leukemia; translocated to, 6)
- Slc30a4 (solute carrier family 30 (zinc transporter), member 4)
- Coa5 (cytochrome C oxidase assembly factor 5)
- Trim13 (tripartite motif-containing 13)
- Atp6v1b2 (ATPase, H+ transporting, lysosomal V1 subunit B2)
- Hk3 (hexokinase 3)
- Tenm4 (teneurin transmembrane protein 4)
- Atl3 (atlastin GTPase 3)
- Klhl12 (kelch-like 12)
- Acvr1b (activin A receptor, type 1B)
- Tmem237 (transmembrane protein 237)
- Erlin1 (ER lipid raft associated 1)
- Spop (speckle-type BTB/POZ protein)
- Gpc2 (glypican 2 cerebroglycan)
- Cfd (complement factor D)
- Man2b2 (mannosidase 2, alpha B2)
- Slc52a2 (solute carrier protein 52, member 2)
- Nxn (nucleoredoxin)
- Pah (phenylalanine hydroxylase)
- Fbxo9 (F-box protein 9)
- Pgbd1 (piggyBac transposable element derived 1)
- Alad (aminolevulinate, delta-, dehydratase)
- Eya4 (EYA transcriptional coactivator and phosphatase 4)
- Npc2 (NPC intracellular cholesterol transporter 2)
- Psph (phosphoserine phosphatase)
